# Abnormal Small Intestinal Villus Morphology MP:0008108

Organism: Mus musculus
Source: Enrichr library MGI Mammalian Phenotype Level 4 2024
Set type: genes associated with a phenotype
Resource: http://www.informatics.jax.org/

Genes (28):
- Foxl1 (forkhead box L1)
- Cldn15 (claudin 15)
- Stx2 (syntaxin 2)
- Sav1 (salvador family WW domain containing 1)
- Angpt2 (angiopoietin 2)
- Bcl2 (B cell leukemia/lymphoma 2)
- Cx3cr1 (C-X3-C motif chemokine receptor 1)
- E2f4 (E2F transcription factor 4)
- Brca1 (breast cancer 1, early onset)
- Slc22a4 (solute carrier family 22 (organic cation transporter), member 4)
- Tgfb3 (transforming growth factor, beta 3)
- Lipa (lipase A, lysosomal acid type)
- Plet1 (placenta expressed transcript 1)
- Runx1t1 (RUNX1 translocation partner 1)
- Crb3 (crumbs family member 3)
- Igsf3 (immunoglobulin superfamily, member 3)
- Ppargc1a (peroxisome proliferative activated receptor, gamma, coactivator 1 alpha)
- Lama5 (laminin, alpha 5)
- Ehf (ets homologous factor)
- Mcm2 (minichromosome maintenance complex component 2)
- Klf5 (Kruppel-like transcription factor 5)
- Nkx2-3 (NK2 homeobox 3)
- Camsap3 (calmodulin regulated spectrin-associated protein family, member 3)
- Tns3 (tensin 3)
- Ep300 (E1A binding protein p300)
- Tgfb2 (transforming growth factor, beta 2)
- Ap1m2 (adaptor protein complex AP-1, mu 2 subunit)
- Slc6a4 (solute carrier family 6 (neurotransmitter transporter, serotonin), member 4)
